Golgi calcium ion transport
Saccharomyces cerevisiae S288C, Gene Ontology annotations

The directed movement of calcium ions (Ca2+) into, out of or within the Golgi apparatus.

Identifier: GO:0032472
Synonyms: Golgi calcium transport
Parent terms: is a calcium ion transport
Aspect: biological process
Evidence codes: IBA biological aspect of ancestor

Genes annotated directly (1):
- GDT1 (putative ribosome biosynthesis protein GDT1): involved in, IBA
